# Prader-Willi syndrome

Organism: Saccharomyces cerevisiae S288C
Source: Alliance of Genome Resources disease annotations
Evidence codes: IEA electronic annotation

A chromosomal disease that is characterized by weak muscle tone, feeding difficulties, poor growth, and delayed development. Beginning in childhood, affected individuals develop an insatiable appetite, which leads to chronic overeating and obesity.

Associated genes (2):
- NSE3 (Smc5-Smc6 complex subunit NSE3): implicated via orthology, IEA based on Ndn (Mmu)
- SMB1 (mRNA splicing protein SMB1): implicated via orthology, IEA based on Snrpn (Mmu); IEA based on SNRPN (Hsa)

Identifier: DOID:11983
Synonyms: Labhart Willi Prader Fanconi syndrome; Labhart Willi Syndrome; Prader Labhart Willi Syndrome; PWS; Royer's Syndrome; Royers Syndrome
Parent terms: is a chromosomal disease; is a intellectual disability; is a syndrome; is a Multiple Abnormalities; is a obesity
